Relations of Homo sapiens KCTD7 in curated interaction databases, through Pathway Commons

KCTD7 interacts with ADAMTSL4 (IntAct/BioGRID) [PMID 32296183]; ATXN7L2 (BioGRID) [PMID 32296183]; BAG4 (IntAct/BioGRID) [PMID 32296183]; CEP97 (BioGRID) [PMID 30404837]; CLN5 (BioGRID) [PMID 35921411]; CLN6 (BioGRID) [PMID 35921411]; COPS6 (IntAct/BioGRID) [PMID 21145461]; CUL3 (IntAct/BioGRID) [PMID 21145461, 22748208, 30295347, 32296183, 35921411]; DVL3 (IntAct/BioGRID) [PMID 32296183]; EFHC2 (IntAct/BioGRID) [PMID 32296183]; GAS2L2 (IntAct/BioGRID) [PMID 32296183]; GORASP2 (IntAct/BioGRID) [PMID 32296183]; HNRNPH1 (BioGRID) [PMID 26760575]; INCA1 (IntAct/BioGRID) [PMID 32296183]; INO80B (IntAct/BioGRID) [PMID 32296183]; ITFG1 (BioGRID) [PMID 25437307]; KAT5 (IntAct/BioGRID) [PMID 32296183]; KCTD3 (BioGRID) [PMID 33961781]; KRT75 (IntAct/BioGRID) [PMID 32296183]; KRTAP13-3 (IntAct/BioGRID) [PMID 32296183]; LNX1 (IntAct/BioGRID) [PMID 32296183]; MDFI (IntAct/BioGRID) [PMID 32296183]; MEOX1 (IntAct/BioGRID) [PMID 32296183]; MEOX2 (BioGRID) [PMID 32296183]; NIF3L1 (IntAct/BioGRID) [PMID 32296183].
KCTD7 interacts with NTAQ1 (IntAct/BioGRID) [PMID 32296183]; NXF1 (IntAct/BioGRID) [PMID 32296183]; PARVG (IntAct/BioGRID) [PMID 32296183]; PAX6 (IntAct/BioGRID) [PMID 32296183]; PIN1 (IntAct/BioGRID) [PMID 32296183]; PPARA (BioGRID) [PMID 32296183]; PRPF18 (IntAct/BioGRID) [PMID 32296183]; PRR22 (BioGRID) [PMID 32296183]; PSMA1 (IntAct/BioGRID) [PMID 32296183]; RAB4A (IntAct/BioGRID) [PMID 32296183]; RBX1 (BioGRID) [PMID 35921411]; REL (IntAct/BioGRID) [PMID 32296183]; SHKBP1 (BioGRID) [PMID 33961781]; TCEA2 (IntAct/BioGRID) [PMID 32296183]; TCEANC (IntAct/BioGRID) [PMID 32296183]; TERF1 (IntAct/BioGRID) [PMID 32296183]; TRIM2 (IntAct/BioGRID) [PMID 32296183]; TRIM25 (BioGRID) [PMID 29117863]; TRIM3 (IntAct/BioGRID) [PMID 32296183]; UBC (BioGRID) [PMID 28190767]; VEZF1 (IntAct/BioGRID) [PMID 32296183]; ZNF417 (IntAct/BioGRID) [PMID 32296183]; ZNF438 (IntAct/BioGRID) [PMID 32296183]; ZNF474 (IntAct/BioGRID) [PMID 32296183]; ZNF552 (IntAct/BioGRID) [PMID 32296183].
KCTD7 interacts with ZNF587 (IntAct/BioGRID) [PMID 32296183].